larval feeding behavior
Caenorhabditis elegans, Gene Ontology annotations

Feeding behavior in a larval (immature) organism.

Identifier: GO:0030536
Synonyms: larval feeding behaviour
Parent terms: is a feeding behavior; is a larval behavior
Aspect: biological process
Evidence codes: IGI genetic interaction; IMP mutant phenotype

Genes annotated directly (11):
- daf-7 (Dauer larva development regulatory growth factor daf-7): involved in, IGI with egl-4 PMID:18316030; IMP (occurs in ASI) PMID:18316030
- daf-4 (Cell surface receptor daf-4;Serine/threonine-protein kinase receptor;receptor protein serine/threonine kinase): involved in, IMP PMID:18316030
- unc-31 (Calcium-dependent secretion activator): involved in, IMP PMID:18316030
- daf-1 (Cell surface receptor daf-1): involved in, IGI with egl-4 PMID:18316030; IMP PMID:18316030
- csk-1 (Serine-threonine/tyrosine-protein kinase catalytic domain-containing protein;Tyrosine-protein kinase csk-1): involved in, IMP PMID:19210548
- act-5 (Actin): involved in, IMP PMID:18316030
- egl-3 (Neuroendocrine convertase 2): involved in, IMP PMID:18316030
- eat-2 (Neuronal acetylcholine receptor subunit eat-2): involved in, IMP PMID:18316030
- egl-4 (cGMP-dependent protein kinase;cGMP-dependent protein kinase egl-4): involved in, IGI with daf-1 PMID:18316030; IGI with daf-7 PMID:18316030; IGI with daf-2 PMID:18316030
- egl-21 (Carboxypeptidase E): involved in, IMP PMID:18316030
- daf-2 (Insulin-like receptor subunit beta;Protein kinase domain-containing protein;receptor protein-tyrosine kinase): involved in, IGI with egl-4 PMID:18316030; IMP PMID:18316030
